Pathway: Pimethixene H1-Antihistamine Action
Species: Homo sapiens
Database: SMPDB, Enrichment Map gene sets
Identifier: SMP0062886

Genes (8):
- GNG2 (G protein subunit gamma 2)
- GNAQ (G protein subunit alpha q)
- ITPR1 (inositol 1,4,5-trisphosphate receptor type 1)
- PLCB1 (phospholipase C beta 1)
- HRH1 (histamine receptor H1)
- PRKCB (protein kinase C beta)
- NFKB1 (nuclear factor kappa B subunit 1)
- GNB1 (G protein subunit beta 1)
